# Ovarian mucinous tumor

Organism: Homo sapiens
Source: DisGeNET, all sources
Class: Neoplastic Process

Score 0.1 to 0.3 (2):
- INHBA (inhibin subunit beta A)
- PTEN (phosphatase and tensin homolog)

Score below 0.1, mostly text-mined (9):
- CDX2 (caudal type homeobox 2)
- TP53 (tumor protein p53)
- SATB2 (SATB homeobox 2)
- KRT20 (keratin 20)
- PDX1 (pancreatic and duodenal homeobox 1)
- NKX2-1 (NK2 homeobox 1)
- TTF1 (transcription termination factor 1)
- PDHX (pyruvate dehydrogenase complex component X)
- LIAT1 (ligand of ATE1)

UMLS: C1335168
